Organism: Homo sapiens
Source: Enrichr library COMPARTMENTS Curated 2025
Set type: proteins located in a subcellular compartment
Resource: https://compartments.jensenlab.org/Search

Genes (168):
ACAN, ACD, ACLY, ACTR10, ACTR2, ADA2, AGA, AGRN, ANKRD44, ANXA2, APOB, ARHGAP45, ARSA, ASAH1, ATP13A2, AZU1, BCAN, BGN, BPI, C3, CAP1, CBLIF, CCT2, CCT8, CD1E,
CD74, CHID1, CPPED1, CREG1, CSF3, CSPG4, CSPG5, CTSA, CTSB, CTSC, CTSD, CTSF, CTSG, CTSK, CTSL, CTSS, CTSV, CUBN, CYB5R3, DAPK2, DCN, DEFA1, DEFA1B, DEFA3, DNAJC3,
DPP7, DSN1, DYNC1H1, EGFL7, ELANE, FABP5, FAF2, FMOD, FRK, FTL, FUCA1, FUCA2, GAA, GALC, GALNS, GBA1, GC, GCA, GDI2, GGH, GLB1, GM2A, GNS, GPC1, GPC2,
GPC3, GPC4, GPC5, GPC6, GRN, GUSB, GYG1, GZMB, HEBP2, HEXA, HEXB, HPSE, HRNR, HSP90AA1, HSPA8, HSPG2, IDS, IDUA, IFI30, IMPDH1, IST1, KERA, LAMP2, LGMN, LUM,
LYZ, MAN2B1, MAN2B2, MANBA, MAPK1, MNDA, MPO, NAAA, NAGLU, NAPRT, NAT8, NCAN, NEU4, NHLRC3, NPC2, OGN, OMD, ORM2, PA2G4, PADI2, PDGFRB, PLAC8, PLD3, PPT1, PPT2,
PRDX5, PRELP, PRKCD, PRSS2, PRSS57, PRTN3, PSMD1, PTGES2, PYCARD, PYGB, RETN, RNASE2, RNASE3, RNASET2, S100A7, SCARB2, SCGB1D1, SDC1, SDC2, SDC3, SDC4, SDCBP, SERPINA3, SERPINB13, SERPINB3,
SFTPA2, SGSH, SMPD1, SPAM1, STK11IP, TCN2, TINAGL1, TOLLIP, TRAPPC1, TTR, TUBB, TUBB4B, TXNDC5, UNC13D, VAT1, VCAN, VCP, ZNF395

Set: VACUOLAR LUMEN
